# BIOCARTA_STEM_PATHWAY

Organism: Homo sapiens
Source: MSigDB C2, Enrichment Map gene sets

Genes (14):
CD8A, CSF1, CSF2, CSF3, CXCL8, EPO, IL11, IL2, IL3, IL4, IL5, IL6, IL7, IL9
